Organism: Homo sapiens
Source: Enrichr library Metabolomics Workbench Metabolites 2022
Set type: enzymes and proteins linked to a metabolite
Resource: https://www.metabolomicsworkbench.org/

Genes (9):
ADCY10, ADCY2, ADCY3, ADCY4, ADCY5, ADCY6, ADCY7, ADCY8, ADCY9

Gene list: 3',5' Cyclic AMP
